Gene set: GW 7845
Species: Homo sapiens
Database: Harmonizome dataset CTD Gene-Chemical Interactions
Link: http://ctdbase.org/detail.go?type=chem&acc=C401311
Set type: chemical
Association: gene-chemical associations by manual literature curation
Measurement: association by literature curation

Genes (14):
BAX, TNF, CASP3, APAF1, PPARG, CAMK2D, CASP6, CAMK2B, CYCS, BID, CASP2, CAMK2G, CASP8, CASP9
